# neural tube formation

Organism: Homo sapiens
Source: Harmonizome dataset GO Biological Process Annotations 2015
Set type: biological process

The formation of a tube from the flat layer of ectodermal cells known as the neural plate. This will give rise to the central nervous system. (Gene Ontology, GO_0001841)

Genes (11):
SOX11, SOX4, IFT52, CASP8, MIB1, MAP3K7, IPMK, TCTN1, STK3, COQ7, STK4

Link: http://amigo.geneontology.org/amigo/term/GO:0001841
